Transcription factor: SETDB2 (SET domain bifurcated histone lysine methyltransferase 2)
Species: Homo sapiens
Database: ChEA3 tissue library, brain
Content: genes co-expressed with the factor in samples of this tissue

Co-expressed genes (300):
SCAPER SLC16A14 EPPIN ANKRD36 VCX3A RP3-422G23.4 KCNE4 TPH2 ZC3H11D RP11-768G7.1 TIGD1 HTN1 OPHN1 ANKRD36C ANKRD36BP2 WDPCP CYSLTR1 ABCA17P AKR1C4 NEDD4 ACOT11 ANKRD36B SHISA9 TMEM212 SULT1B1
AL023806.1 CFAP69 RP11-153M7.3 FAM241A ABCA9 MORC4 CFAP54 POTEC SPTLC3 KYNU FSIP2 XAF1 FTO ARHGAP15 AC010150.1 EYS KPNA5 PCMTD1 AGO3 PARP15 FBXO15 DMD ASB3 ATP9B UBBP5
TMEM45A CCDC125 GSG1 HSD17B2 ABCA6 HTRA4 PCDHA4 RP11-484L7.2 ASTN2 RPAP2 CTD-2554C21.2 CLN5 NOL4 KLRD1 RP11-749H20.3 TBC1D8B TCAF2 PCDHB7 BLOC1S6 LINC02898 ODF2L GADL1 SLFN12L TMEM182 FRK
MPV17L RP11-927P21.7 GALR1 GRHL1 ALPK1 BDP1 ORC4 ZNF471 C4BPB ANGPTL8 KCNV1 FAM228B RP11-307A17.2 ZNF638 ATP10B C4orf36 PAK5 ZSCAN30 ADAM32 ADAMTSL3 TTN PTPN3 KLHL33 MAB21L3 ERVW-1
TRAPPC3L RASEF TCF23 NUDT3 MYLK3 AKR1B15 PLA2G7 REXO1L1P FOXL2NB SLC16A7 TOGARAM2 MIPOL1 ABCC9 CCSER1 SLC22A25 ZNF483 IKZF3 VPS13B AMN1 REL CCDC30 MYOM3 SPATA6L RP1-76C18.1 NUDT16L2P
ITK AP002962.1 RP11-568K15.1 NBEA FMO5 SHISAL2A ACSM2A AC005086.3 CCDC144A MCTP2 HERC4 FLRT2 ADGRB3 ZNF519 FCRL5 KIAA1328 HACE1 MAGI2 RDH16 MGAT4C CYP3A5 USP9Y KMT2E SMG1P1 HERC1
C8orf34 NCMAP CFLAR RP11-47I22.4 LRIG2 MCF2L2 PUS7L UGGT2 RP11-455G16.1 B4GALNT2 NOPCHAP1 AKT3 LRRC2 EFCAB6 CSPG4P12 LRRTM4 MYO9A DGKA PPP1R9A PTBP2 KLF8 SLC38A6 CYP4F8 HTN3 OLA1P3
SDCCAG8 ANKRD20A19P INTU AGBL4 SFT2D2 UNC79 CDKL5 NAV3 PCDH9 BMS1P1 PNISR CYB5R5 UBR3 OGA SHPRH LRRC7 EIF4E SPP2 ELAPOR1 WTIP RP11-33B1.1 RABGAP1L PLEKHA5 USP33 DPY19L2P1
RPS6KA5 ERC2 SLC30A2 PHC3 TRPM7 MBD5 ANKRD12 WFDC1 KIR3DX1 GBP4 NXNL2 KLHL24 RP11-536C10.3 RP1-274L7.4 UBE3A PLG ZNF674 ZNF382 BAZ2B RP11-526A4.1 FCSK DDHD1 CHD9 DNAJC10 SAR1B
NIBAN3 GLRA3 CTCFL INTS6 AC007906.1 MARCHF7 CAPS2 HELB KCNJ5 NTRK3 AMD1P4 TECRL EDEM1 ADGRF1 SULT1C5P CCDC122 MAS1 ADAM29 RAD52 SHC4 CYP4F11 TULP4 NOS1 RP11-10O17.1 DELEC1
STARD8 OPRM1 ZNF774 PTPN4 FAM234B DNAH7 RP11-124L9.2 STRN3 LCLAT1 VPS13C N4BP2L2 CDH26 PRDM7 SMG1P3 BMS1P2 HECW1 DST CENPC PHIP GPLD1 ACADSB AK9 RGPD6 LDHAL6CP FBXL20
PPIP5K2 ABCA10 DPYSL2 TMC2 NFAT5 LRP12 SMIM14 SGK3 INPP4B KIF27 RGPD5 SOD2 CCDC144BP LAMTOR3P2 CDH9 XRN1 AC008072.1 PPARGC1B PDE6A VCPIP1 WHAMMP2 LYST RSPH3 FBXL4 ACSM2B
